Curated Gene Ontology annotations of one organism
Evidence codes: EXP inferred from experiment; IDA direct assay; IMP mutant phenotype; IPI physical interaction; ISS sequence or structural similarity

cytoplasmic vesicle (cellular component, GO:0031410)
- P29241 (ADP-ribosyl cyclase/cyclic ADP-ribose hydrolase): located in, EXP PMID:1650254

endoplasmic reticulum lumen (cellular component, GO:0005788)
- Q16956 (Endoplasmic reticulum chaperone BiP): located in, ISS

extracellular region (cellular component, GO:0005576)
- Q6IWZ0 (L-amino-acid oxidase): located in, IDA PMID:16354780
- MMG2 (Myomodulin neuropeptides 2): located in, EXP PMID:16237168
- MRP (MIP-related peptides): located in, EXP PMID:10531464
- P84286 (Haemoporin): located in, EXP PMID:12889987
- CP2PP (Neuropeptides CP2): located in, EXP PMID:11786187

neuron projection (cellular component, GO:0043005)
- Q3L1C9 (Double-stranded RNA-binding protein Staufen homolog): located in, IDA PMID:16687512
- Q967R6 (Cytoplasmic polyadenylation element-binding protein): located in, IDA PMID:12480159

neuronal cell body (cellular component, GO:0043025)
- Q3L1C9: located in, IDA PMID:16687512

neuronal ribonucleoprotein granule (cellular component, GO:0071598)
- Q967R6: located in, IDA PMID:19887896

perikaryon (cellular component, GO:0043204)
- Q3L1C9: located in, EXP PMID:16687512

serotonergic synapse (cellular component, GO:0099154)
- Q967R6: is active in, IDA (part of brain) PMID:14697206; is active in, IMP (part of brain) PMID:14697206

synaptic vesicle membrane (cellular component, GO:0030672)
- SYT1 (Synaptotagmin-1): located in, IDA PMID:7479985

defense response (biological process, GO:0006952)
- Q6IWZ0: involved in, IDA PMID:20570851

defense response to bacterium (biological process, GO:0042742)
- Q6IWZ0: involved in, IDA PMID:16155232; involved in, IDA PMID:18852282; involved in, IDA PMID:19130530

modulation of chemical synaptic transmission (biological process, GO:0050804)
- Q967R6: involved in, IDA (occurs in serotonergic synapse; occurs in brain) PMID:14697206; involved in, IMP (occurs in serotonergic synapse; occurs in brain) PMID:14697206

negative regulation of calcium ion-dependent exocytosis (biological process, GO:0045955)
- SYT1: involved in, IDA PMID:7479985

positive regulation of translation (biological process, GO:0045727)
- Q967R6: involved in, IDA PMID:14697205; involved in, IDA PMID:21270333

regulation of protein localization (biological process, GO:0032880)
- Q3L1C9: involved in, IMP PMID:16687512
- Q967R6: involved in, IMP PMID:16687512; involved in, IMP PMID:18817739

regulation of synaptic plasticity (biological process, GO:0048167)
- Q967R6: involved in, IMP PMID:14697206; involved in, IMP PMID:16687512

regulation of translation at synapse, modulating synaptic transmission (biological process, GO:0099547)
- Q967R6: involved in, IDA (occurs in serotonergic synapse; occurs in brain) PMID:14697206; involved in, IMP (occurs in serotonergic synapse; occurs in brain) PMID:14697206

synaptic vesicle exocytosis (biological process, GO:0016079)
- SYT1: involved in, IDA PMID:7479985

ATP binding (molecular function, GO:0005524)
- PGK (Phosphoglycerate kinase): enables, ISS

ATP hydrolysis activity (molecular function, GO:0016887)
- P17304 (Actin, muscle): enables, ISS
- Q16956: enables, ISS

GTPase activity (molecular function, GO:0003924)
- Q8T6A5 (Tubulin alpha-1 chain): enables, ISS

L-amino-acid oxidase activity (molecular function, GO:0001716)
- Q6IWZ0: enables, IDA PMID:16155232; enables, IDA PMID:18852282; enables, IDA PMID:19130530

NAD+ nucleosidase activity, cyclic ADP-ribose generating (molecular function, GO:0061809)
- P29241: enables, EXP PMID:1650254; enables, EXP PMID:10861229

SNARE binding (molecular function, GO:0000149)
- SYT1: enables, IDA PMID:15056279

calcium ion binding (molecular function, GO:0005509)
- SYT1: enables, IDA PMID:15056279

glutathione transferase activity (molecular function, GO:0004364)
- P81124 (Probable glutathione transferase): enables, ISS

identical protein binding (molecular function, GO:0042802)
- Q967R6: enables, IPI with UniProtKB:Q967R6 PMID:23435382
- Q8WSF8 (Neurotransmitter-gated ion-channel ligand-binding domain-containing protein): enables, IPI with UniProtKB:Q8WSF8 PMID:15951818; enables, IPI with UniProtKB:Q8WSF8 PMID:18477694; enables, IPI with UniProtKB:Q8WSF8 PMID:19696737

mRNA binding (molecular function, GO:0003729)
- Q3L1C9: enables, IDA PMID:16687512
- Q967R6: enables, IDA PMID:14697205; enables, IDA PMID:23435382

phosphoglycerate kinase activity (molecular function, GO:0004618)
- PGK: enables, ISS

protein binding (molecular function, GO:0005515)
- Q8WSF8: enables, IPI with UniProtKB:P50984 PMID:15951818

translation activator activity (molecular function, GO:0008494)
- Q967R6: enables, IDA PMID:14697205; enables, IDA PMID:21270333

Organism: Aplysia californica
